PMC4818803-7276161.f1.xlsx-Down Regulated genes-Unnamed 27
Homo sapiens, Enrichr library Rummagene signatures

Study: PMC4818803
Set type: gene sets mined from supplementary tables of open-access papers
Resource: https://rummagene.com/

Labelled down (1378):
AARD AASS ABCB4 ABCB6 ABCD4 ABCF3 ABHD6 ABRAXAS2 ABTB2 ABTB3 ACHE ACOT4 ACOT7 ACP1 ACP6 ACTN2 ACVR2A ADAMTS16 ADAMTS17 ADAMTS3 ADCY6 ADGRF3 ADGRV1 ADM2 ADRA1A
ADRA2A AGO4 AGPAT1 AGR2 AHI1 AIFM1 AIM2 AK3 ALDH1A1 ALDH9A1 ALG11 ALG8 ALK ALKAL2 ALOX5 ALS2CL AMER1 AMIGO1 AMMECR1L ANK2 ANKAR ANKRD1 ANKRD17 ANKS1B ANO6
ANXA11 ANXA3 ANXA4 AP1S1 AP3B2 AP3S2 APBA1 APOLD1 APP ARAF ARAP3 ARHGAP42 ARHGAP8 ARHGEF16 ARL15 ARL4C ARL6IP6 ARMC3 ARMC7 ARMCX5-GPRASP2 ARMCX6 ARPIN ARRDC1 ARRDC2 ARRDC4
ARSA ARVCF ASPNAT ASS1 ASXL3 ATAD1 ATG16L2 ATG2A ATN1 ATP10A ATP1A3 ATP2C1 ATP5MF ATP6V0B ATP6V0E1 ATP6V1C2 ATP8A2 ATP8B1 ATXN2 BAIAP2L2 BAP1 BARX1 BAX BCAM BCAT1
BCL11A BDNF BEX1 BEX2 BEX3 BFAR BFSP1 BHLHA15 BIK BLTP3B BMAL2 BMP1 BMP8A BMP8B BMPR2 BOD1 BOD1L2 BRCA2 BRCC3 BRD3 BRINP2 BRK1 BSCL2 BTG2 BTG4
BUB1B-PAK6 BUD13 C1GALT1 C1QL1 C1QL4 C1S CA13 CACNA1H CACNA2D1 CACNB2 CACTIN CADPS CADPS2 CALM3 CALU CAMK2D CAPN10 CAPN7 CAVIN2 CBS CBX7 CC2D1A CC2D1B CC2D2A CCDC170
CCDC175 CCDC178 CCDC180 CCDC186 CCDC51 CCDC63 CCDC68 CCDC88B CCKBR CCNA1 CCNA2 CCND2 CCSAP CCT5 CCT7 CD160 CD1D CD302 CD38 CD99L2 CDC25C CDC40 CDC42 CDC42SE2 CDC7
CDH11 CDH15 CDH18 CDHR2 CDK2 CDK8 CDKN1A CDKN1C CDX2 CEACAM1 CEACAM5 CEACAM6 CEACAM7 CEBPA CENPO CEP104 CEP55 CEP70 CEP72 CEP76 CEP78 CEP85L CES3 CFAP184 CFAP20DC
CFAP298 CFAP46 CFAP47 CFAP69 CFAP90 CFL1 CFL2 CGAS CHAF1A CHCT1 CHEK2 CHMP3 CHMP6 CHMP7 CHN2 CHRFAM7A CHRNA7 CHST14 CHST15 CHST8 CHSY3 CIP2A CKAP4 CKLF CLCN3
CLDN23 CLDN3 CLHC1 CLIC6 CLIP1 CLNS1A CMPK1 CMTM7 CNOT12 CNPY3 CNR1 CNTROB COA6 COG3 COL22A1 COL25A1 COL26A1 COL5A3 COL6A2 COMMD5 COMTD1 COPZ2 COQ8A CORO1A COX6B1
COX6B2 COXFA4L2 CPEB1 CPLX2 CPPED1 CRACDL CRB3 CREB5 CRH CRIM1 CRISPLD1 CRPPA CRTC2 CRYM CSGALNACT2 CSNK1G1 CSNK1G3 CTDSPL CTNND1 CTNS CTSH CTSL CTSV CTTNBP2 CUL5
CUX2 CXXC1 CXXC4 CYB561 CYB561D2 CYB5R4 CYBA CYP2E1 CYP3A5 CYP4F3 CYP4V2 CYRIA DAAM2 DAB2IP DAZAP2 DBNL DCAF7 DCHS2 DCTN3 DCTN5 DCUN1D2 DCXR DDX21 DDX31 DDX39A
DDX55 DDX59 DEGS1 DENND2D DENND6B DEPDC1 DGCR6 DGCR6L DGKQ DHX37 DHX57 DIPK1B DIRAS1 DIXDC1 DKC1 DLG3 DLGAP4 DMKN DNAJB2 DNAJC28 DNAJC6 DNASE2 DNLZ DNTTIP1 DOCK1
DOCK6 DOK5 DONSON DPCD DSG2 DST DTX1 DTX3 DTX3L DUSP26 DUSP3 DUSP7 DUSP8 DUSP9 DYNC1H1 DYNC1LI1 DYNLRB1 DYNLT2B DYSF E2F3 E2F4 EBF3 EBF4 ECHDC2 ECPAS
ECT2 EDA2R EDARADD EEA1 EEF2K EFCAB7 EFEMP1 EFHC1 EFHD1 EFNA4 EFNB1 EFNB3 EGFLAM EHD4 EIF3J EIF4G1 ELMOD1 EML3 EML5 EMX1 EN2 ENO1 ENTPD2 ENTPD7 ENTPD8
ENTREP1 EP300 EPAS1 EPHA6 EPM2A EPS8L1 ERCC2 ERCC3 ERCC4 ERCC6 ERGIC3 ERI3 ERICH1 ESR2 ESRP2 ESX1 ESYT1 ETFRF1 EVX1 EXOC2 EXOC6B EXTL2 EXTL3 EYA1 EYA3
F2R FAM120B FAM149A FAM151B FAM177A1 FAM184A FAM20A FAM219A FAM78A FAM89A FAR2 FARP2 FBXL19 FBXL3 FBXO21 FBXO42 FBXO6 FBXW9 FCHSD1 FDX1 FEM1C FER FERMT1 FGA FGB
FGD4 FGF12 FGF13 FGF20 FGF22 FH FHIP1A FICD FIGLA FILIP1 FITM2 FLT4 FLYWCH1 FOCAD FOLH1 FOLH1B FOXB2 FOXP2 FOXQ1 FPGS FRY FSCN1 FSD1 FXN FYN
FZD7 FZD8 GABARAPL1 GABARAPL3 GABRQ GADD45G GALE GALNT14 GALNT9 GALNTL6 GAR1 GAREM2 GATA3 GATA4 GATA5 GATA6 GATM GCLC GDF10 GDPD5 GEMIN7 GHR GIPR GJB2 GJB6
GLB1L2 GLDC GLRX3 GLTPD2 GMFB GMIP GNG12 GNG7 GNG8 GNPTAB GOLGA5 GOT2 GPR150 GPR39 GPR50 GPRASP2 GRHL1 GRID2 GRID2IP GRM4 GSAP GSDME GSPT1 GTF3C1 GUCY1B1
GUSB H2BC13 HAGHL HCK HDAC11 HDAC9 HEATR1 HECTD1 HECTD3 HELQ HES6 HES7 HID1 HINFP HMBS HMGCLL1 HMGN3 HMGN5 HMX2 HNF1A HNRNPDL HOXC10 HOXC5 HOXC8 HPCAL4
HPS6 HRH1 HS3ST3B1 HSD17B14 HSD17B4 HSF1 HSPB8 HTR2A HYLS1 ICA1 ICAM5 IDH3G IER3IP1 IFI27 IFI27L1 IFI27L2 IFRD2 IFT172 IFT46 IGF2 IGFBP2 IGFBP6 IL10RA IL12A IL17RC
IL17RD IL22RA1 IL27RA IL4R ILF2 IMMT INKA1 INO80B INO80C INO80D INPPL1 INTS15 IPO11 IPO4 IQUB IRAK1BP1 IRF9 IRS4 ISG20 ISM2 ITGA2 ITGB8 ITIH5 ITPKB ITPRID2
JAG2 JAGN1 KANK1 KANK2 KANSL1L KAT2A KCNAB2 KCNC1 KCND2 KCND3 KCNH8 KCNJ4 KCNK5 KCNN2 KCNN4 KCNQ5 KCNT2 KCTD13 KCTD14 KCTD20 KCTD6 KDELR2 KDELR3 KDM2B KHK
KIAA0319 KIAA0930 KIAA1549 KIF26A KIF26B KIF5A KIF5B KIF9 KIFC2 KIRREL2 KLF12 KLF2 KLHDC8B KLHL12 KLK10 KMT2C KNSTRN KREMEN2 KSR1 L3MBTL2 LACC1 LAMA4 LAMB2 LAMTOR4 LAPTM4B
LARP1 LATS2 LBR LCMT1 LDAF1 LENG9 LETM2 LGALS3BP LIG1 LIMA1 LIN7A LMF2 LMNB2 LMO1 LMO4 LMTK3 LOX LRATD1 LRATD2 LRBA LRCH4 LRFN2 LRP11 LRRC8E LRRCC1
LRRIQ4 LRRN1 LSM6 LSR LTA4H LTO1 LUZP1 LZTS1 MACIR MACROD2 MAFF MAFG MAFK MAGED2 MAGIX MAL MAN2B2 MANSC1 MAP3K5 MAP6D1 MAP9 MAPK8IP3 MAPRE1 MARK4 MARVELD2
MARVELD3 MAST3 MATN2 MATN3 MAX MC5R MCAM MCC MCF2 MCM3 MCOLN1 MCPH1 MDFIC ME3 MEAF6 MECP2 MED12 MED13L MED15 MED18 MED26 MED30 MEGF11 MEN1 MESP2
METRN METTL27 MFAP3L MFSD2A MGAT1 MGMT MISP MITF MLF1 MMD2 MMP16 MMP28 MOCOS MORC2 MORC4 MORN4 MOV10 MOXD1 MPC1 MPND MPPED2 MRPL33 MRPL35 MRPL55 MSL1
MSN MT1X MT2A MTF1 MTIF2 MTIF3 MTRF1 MTX3 MXD1 MXD4 MYH14 MYL12A MYL12B MYNN MYO15B MYO6 MYPOP NAA30 NAA50 NAALADL2 NAB2 NACA NACC1 NALCN NANS
NAT14 NBAS NCLN NDNF NDUFA12 NDUFA6 NDUFAF2 NDUFS7 NEBL NECAB3 NECAP2 NEDD1 NEFM NEK5 NELL1 NELL2 NEURL1 NEUROG2 NFASC NFE2 NFKBIE NICN1 NINJ2 NKAIN2 NKAIN4
NKD1 NKX1-2 NKX2-1 NKX2-2 NLE1 NLRP2 NLRP6 NLRP7 NMNAT3 NMUR1 NNT NPAS1 NPM1 NPR3 NPY NPY5R NQO2 NR1H2 NR1H4 NR2C2AP NRGN NSD2 NSRP1 NSUN6 NT5C1A
NUCB1 NUDT16 NUDT8 NUFIP1 NUP35 NUPR1 NXNL2 NXPH3 NYNRIN OAF OAT OCIAD2 OCLN OCRL ODAD1 ODAD2 OGDH OGFOD3 OGFR OLIG1 OPHN1 OPLAH ORAI1 ORAI2 ORAI3
OSBPL2 OSTM1 OXCT1 OXSM P2RX2 P2RY1 P3H2 PAGR1 PAICS PAIP2 PAK6 PALD1 PALM2AKAP2 PANK4 PAQR4 PARD3B PARL PARM1 PARVB PAX1 PCBP4 PCDH19 PCDHGC3 PCGF6 PCNA
PCP4L1 PCSK4 PCYOX1L PDE4A PDE4C PDGFA PDK2 PDP2 PDS5B PDZK1IP1 PEBP1 PER3 PGP PHLDB1 PHYH PHYKPL PI4KA PIANP PIAS3 PIGG PIGU PIM1 PJA1 PKIB PKN2
PKN3 PLAG1 PLBD2 PLCXD3 PLD5 PLEKHG1 PLEKHG5 PLIN2 PLPP2 PLRG1 PLXNB3 PLXND1 PM20D2 PMM1 PNPLA6 PODXL2 POLE3 POLE4 POLH POLR2H POLR3C POM121L2 POMP POPDC1 POPDC3
POU6F1 PPDPF PPFIA2 PPIB PPL PPM1F PPP1R10 PPP1R14A PPP1R16B PPP1R3B PPP3R1 PPP6C PPTC7 PRCD PRDM7 PRDM9 PRELID1 PRELID3A PREP PRICKLE1 PRKAB2 PRKCZ PRKD1 PRKD3 PRKG1
PRKG2 PRLR PRMT2 PROCA1 PRPF39 PRRT4 PRSS12 PRTN3 PRUNE2 PRXL2A PSG1 PSG3 PSG4 PSG6 PSG7 PSG8 PSG9 PSME3IP1 PSMG1 PTBP2 PTCH1 PTER PTGER2 PTGS2 PTPN3
PTPRN PTPRU PTS PUDP PYCARD PYCR1 PYGB PYM1 QRFPR QRICH1 RAB14 RAB15 RAB27A RAB32 RAB35 RAB39B RAB40A RAB40AL RAB40B RAB9B RAD54L RAF1 RALGAPA1 RALGAPA2 RAP1A
RAP2C RAPGEF2 RAPGEF5 RASD2 RASGEF1C RASIP1 RASL11A RASSF5 RASSF6 RASSF9 RAVER2 RBAK RBBP5 RBBP8 RBM20 RBM43 RCBTB2 RCC1 RCCD1 RCN3 RCOR2 RCOR3 RDH13 RDH14 RELN
REPS1 REPS2 RERE RETREG1 RETREG3 RETSAT RFX2 RFX6 RGMB RGS9 RHBDD1 RHCG RHOBTB1 RHOG RIIAD1 RING1 RIPPLY3 RLIM RMND5B RNASEH2B RNF103-CHMP3 RNF125 RNLS ROGDI RORB
RPGR RPL22 RPL30 RPN1 RPP40 RPRML RPS20 RPS21 RPS6KA2 RRM2B RSAD2 RSPH3 RSPO1 RSPO2 RSPRY1 RTF1 RTN4RL2 RYBP SALL2 SALL4 SAMD12 SAT1 SBNO2 SCAND1 SCFD2
SCIN SCMH1 SCNN1G SDHAF4 SDSL SEC31A SEC63 SEMA3D SENP5 SERPINH1 SETX SEZ6L2 SF3A3 SFR1 SFRP4 SFXN3 SFXN4 SGSM1 SH3RF1 SHANK1 SHFL SHH SHISAL2B SHMT2 SIK3
SIKE1 SIN3B SIPA1 SLAIN2 SLC12A5 SLC12A7 SLC16A14 SLC16A7 SLC16A9 SLC19A2 SLC24A4 SLC25A1 SLC25A15 SLC25A17 SLC25A22 SLC25A25 SLC25A3 SLC25A33 SLC25A36 SLC25A40 SLC27A4 SLC29A3 SLC29A4 SLC2A8 SLC30A1
SLC30A3 SLC35D1 SLC35E4 SLC35F4 SLC35G2 SLC43A1 SLC44A2 SLC45A1 SLC46A2 SLC66A2 SLC67A2 SLC6A4 SLC6A9 SLC7A8 SLC8A1 SLC8A3 SLCO2A1 SMARCC1 SMIM8 SMPD2 SNAP91 SNTG2 SNX16 SNX4 SOD1
SOWAHA SOWAHB SOX13 SOX21 SOX3 SOX9 SP5 SPATA24 SPATA6 SPATS2 SPG11 SPG7 SPHK2 SPRY1 SPTB SQSTM1 SRD5A3 SRPX SRRM1 ST6GALNAC3 STAC STAC2 STAMBPL1 STARD13 STBD1
STEAP3 STK35 STK4 STOML1 STOML2 STRADA STT3A STUB1 STUM STX18 STXBP2 STXBP5L SULF2 SULT2B1 SYCE3 SYN2 SYN3 SYNJ1 SYT1 SYT5 SYTL2 TACC1 TACR1 TAF1C TAF9
TAFA2 TANGO2 TAX1BP3 TBC1D12 TBC1D30 TBC1D8B TBC1D9 TBR1 TBXT TCERG1 TCF7 TECPR2 TEKT3 TENM4 TENT5A TET1 TFAP2E TFCP2L1 TFR2 TGFA TGFBR3 THEMIS2 TIMM10 TIMM29 TIMP1
TIPE1 TLE2 TLL1 TLR3 TM4SF19 TM9SF2 TMA16 TMED1 TMEM121 TMEM128 TMEM134 TMEM135 TMEM163 TMEM178A TMEM184A TMEM184B TMEM196 TMEM200A TMEM201 TMEM203 TMEM218 TMEM229B TMEM242 TMEM243 TMEM255A
TMEM255B TMEM45A TMEM68 TMEM74 TMEM86A TMEM9 TMOD1 TMOD3 TMTC1 TNFRSF10A TNFRSF10B TNFRSF10C TNFRSF10D TNFSF11 TNIP1 TNPO1 TNRC6B TNS1 TONSL TOP2B TOPBP1 TOX3 TP53BP1 TPCN2 TPGS2
TRABD TRAF1 TRAF7 TRAM1L1 TRAPPC8 TREX1 TRIM23 TRIM25 TRIM27 TRIM9 TRPC3 TRPM4 TSC22D1 TSLP TSPAN7 TSPYL5 TTC7B TTLL3 TTYH3 TUB TUSC1 TXNDC15 TXNIP TXNRD2 UAP1
UBA6 UBE2D2 UBE2G2 UBP1 UGT8 ULBP1 ULBP2 ULBP3 ULK1 UNC119 UNC13D UNC5CL UNC80 UPRT URB1 URB2 USH1G USP39 USP45 UST UTF1 VCAN VEGFA VEPH1 VGF
VMP1 VPS13A VSIG10 VSNL1 VWCE WAC WAS WASHC3 WDFY2 WDR19 WDR35 WDR38 WFS1 WIF1 WIPF3 WNK3 WNT10B WNT2 WNT5B WSB1 WSCD2 WWP1 XAB2 XK XPO7
XPOT YEATS2 YTHDC2 YWHAE YWHAQ ZBED4 ZBTB10 ZBTB16 ZBTB21 ZBTB26 ZBTB47 ZBTB8B ZC2HC1A ZC4H2 ZCCHC2 ZCCHC24 ZDHHC9 ZER1 ZFP37 ZMAT4 ZNF124 ZNF136 ZNF148 ZNF212 ZNF239
ZNF266 ZNF329 ZNF362 ZNF419 ZNF462 ZNF467 ZNF483 ZNF488 ZNF496 ZNF507 ZNF516 ZNF521 ZNF532 ZNF557 ZNF558 ZNF561 ZNF562 ZNF638 ZNF641 ZNF670 ZNF703 ZNF711 ZNF773 ZNF777 ZNF780A
ZNF780B ZNF804B ZSWIM5
